microRNA set: dendritic spine maintenance (GO:0097062)
Species: Rattus norvegicus
Database: miEAA, GO Annotations indirect mature

microRNAs (2):
rno-miR-320-3p, rno-miR-378a-3p
